Transcription factor: ZNF283 (zinc finger protein 283)
Species: Homo sapiens
Database: ChEA3 tissue library, skin
Content: genes co-expressed with the factor in samples of this tissue

Co-expressed genes (300):
TMEM266, LRMDA, PDZD7, SCIMP, CTD-2521M24.4, TMEM105, MRPS17P1, BNIP3P28, IZUMO2, RP11-551L14.4, CYP1A2, ZNF713, STMND1, AC005086.2, CTC-281F24.3, AL645728.1, RP11-346I3.2, AL354828.2, SULT2A1, ELOCP33, CTB-159G17.3, KCNG4, TMEM145, RHBG, HAMP,
AC004953.1, CABP4, MEFV, ABHD1, ZNF674, ATP1A4, RP3-499B10.3, AC016712.1, CH17-60O17.11, IGHVII-44-2D, RP11-270M14.1, SLC26A8, AC093826.1, INGX, NPFFR1, FCRL2, CEACAM22P, IL12RB1, PNLIPRP1, RBM22P2, SPIB, AL691477.1, CATSPERG, ADGRD2, IGHVII-20-3,
AC110926.4, C5AR2, C5AR1, DACT3, CD22, TCF23, CTB-159G17.4, ZNF396, LINC03042, KCTD19, AC069542.1, RASGRP3, IGHVII-30-43, AL353898.1, WDR97, RP11-333E13.4, RP11-229P13.2, DYDC1, WDR31, SPACA6, SAG, RP11-124D2.7, CASP16P, RP11-58E21.1, ZBTB8B,
AC092933.4, ZNF835, ACTG1P9, CLEC3A, HMGB1P39, AC007347.1, HMGB1P8, PRAM1, AC111200.2, FRMPD3, RP11-586D19.1, FRRS1L, PABIR3, F2RL3, AC156455.2, NLRP12, FBXW10, RP11-231P20.2, GTF2IRD2, ZNF556, IYD, DIRAS2, SLC11A1, AC073065.3, MORN3,
ASB18, YWHAQP5, DNAJC5B, MYT1L, TFR2, RP11-339B9.1, TSLIG3C, CMB9-22P13.1, TERB1, ABCC6, PSPN, AMD1P4, RASL10B, AP4S1, CATIP, C2orf92, SLC19A4P, ANXA13, BNIP3P37, AC019109.1, SLC19A3, TRIM73, FTLP6, ZNF969P, TMEM213,
HCAR1, BRDT, MTCO1P25, ZNF843, ZNF208, TBXA2R, RP11-624J6.2, ZNF383, AC090154.1, SMIM31, TPTE2P2, RP5-1198O20.5, SLC13A5, CYP2B6, RP11-307A17.2, CFAP74, CDH17, FCAR, SRARP, RP11-77H9.1, RP1L1, KLB, CLNK, BEND2, USHBP1,
CA5A, Z97634.3, CTRC, PSMD10P2, RPLP0P2, SLC36A2, LRRD1, AC074019.2, SLC12A3, AP006285.1, AP006285.2, DAND5, NMNAT1, PTGES3L, ZNF554, NCMAP, GFI1B, SPATA21, ZNF620, ZNF716, MTND1P10, CCNB3P1, AC073657.1, NUGGC, ZIM3,
KRTAP9-6, CEP76, CFAP97D1, APOC1P1, TBC1D27P, TTC16, FFAR4, ZNF169, VENTX, CYP3A43, CTC-539A10.7, IARS2P1, POLN, RPS6P20, FFAR2, VSIG1, LGSN, ZNF382, VENTXP4, CDH18, AC012454.4, GP2, ZNF90P3, CTD-2245F17.3, RSPH10B2,
ATAD3C, PRND, RP11-809N15.3, PLEKHD1, AC004824.1, AC004824.2, FBXL18, LRRC74B, OR1AB1P, RP11-169L17.3, HAP1, BCL2L15, AL049794.1, CCDC198, SNTG1, PDE6B, PLA2G2C, MRLN, KCNK3, SVOP, PDE4C, AL365202.1, TMPRSS11BNL, CCDC200, RP11-44D5.1,
MYCBPAP, MSH5, SLAMF6, NIBAN3, ZNF157, RP11-2I17.1, AL353662.1, NOS2P3, MINAR2, FCN1, RBFOX3, APOBEC3D, TBC1D30, RP11-820K3.3, LILRB1, NYAP2, SLC28A2, NIM1K, A1BG, PDCD6IPP2, ARL11, SPATA31A7, HSCB, ST18, CEP112,
NECTIN4-AS1, RP11-310N16.1, IGHVII-23-1, IZUMO1, SIGLEC11, KCNE3, HMGN2P46, AC105339.1, RP13-198D9.4, PRSS40A, RP11-570L14.1, ACBD7, FAM9B, C2orf81, UBE2Q2P2, RP11-111M22.2, AGMAT, DFFB, ZNF793, RP11-617J18.1, LRRC37A9P, MIXL1, MYO18A, CHRNB4, TLCD3B,
SWSAP1, ATP5F1EP2, FAM153CP, C1orf167, DHODH, MSANTD1, ABCB9, E2F3P2, FLT3LG, CTB-167G5.6, FBXW12, RP11-566K19.12, RP11-153I24.5, RP11-347C12.3, RP11-583F2.1, CRX, GSTT4, PTCHD1, AC009967.3, ZNF665, RP11-15G8.1, NSRP1, RPL29P25, SLC52A1, RP11-515E23.1
